TMEM167A (Homo sapiens): relations recorded in MSigDB transcription factor motif sets

TMEM167A has its expression controlled by ELK1; FOXO4; GABPA; GABPB2.